Organism: Mus musculus
Source: Enrichr library ENCODE Histone Modifications 2015
Set type: genes marked by a histone modification in a cell type, from ChIP-seq
Resource: http://genome.ucsc.edu/ENCODE/downloads.html

Genes (1998):
0610040F04Rik, 1700017G19Rik, 1700028I16Rik, 1700030J22Rik, 1700034P13Rik, 1700056E22Rik, 1700064M15Rik, 1700065D16Rik, 1700101I11Rik, 1700120C14Rik, 1700125G02Rik, 1810009A15Rik, 1810021B22Rik, 1810044D09Rik, 2010204K13Rik, 2310009B15Rik, 2310034G01Rik, 2610035D17Rik, 2610035F20Rik, 2610306M01Rik, 2610318N02Rik, 2610524H06Rik, 2810405F15Rik, 2810429I04Rik, 2900076A07Rik,
2900097C17RIK, 3110001I22RIK, 4632415L05Rik, 4632427E13Rik, 4732416N19Rik, 4921536K21Rik, 4930444P10Rik, 4930520O04Rik, 4930528A17Rik, 4930555B11Rik, 4931419H13Rik, 4933404O12Rik, 4933408J17Rik, 5730409E04Rik, 5730522E02Rik, 5830416I19Rik, 6430571L13Rik, 9230116N13Rik, 9330158H04Rik, 9330175M20Rik, 9530082P21Rik, A330035P11Rik, A330041J22Rik, A630001G21Rik, A930001C03Rik,
A930007I19Rik, A930011G23Rik, A930018P22Rik, AA388235, AA414768, Aar2, Aatf, Aatk, Abca9, Abcb1a, Abcb6, Abcg4, Abhd16a, Abhd6, Ablim3, Acer2, Acot1, Acot4, Acox3, Acss1, Acss2, Actn2, Actr3b, Acvr1c, Acyp2,
Adam22, Adamts15, Adamts5, Adamtsl4, Adck1, Adcy7, Adgrb2, Adgrg7, Adgrl1, Adh5, Adi1, Afap1l1, Agbl3, Agbl4, Ago1, Agpat2, Ahdc1, Ahr, AI317395, AI464131, AI467606, AI661453, Aif1l, Aifm1, Aifm3,
Aim2, Ajuba, AK129341, Akain1, Akap17b, Akap19, Akap3, Akap5, Akap8, Akap8l, Akr1b8, Akt3, Aldh16a1, Aldh1l1, Aldh3a2, Aldh5a1, Aldh6a1, Alg14, Alkal2, Alkbh3, Alox15, Alpk1, Mak, Amer1, Anapc15,
Angptl4, Ankef1, Ankrd34b, Ankrd6, Ankrd9, Antkmt, Ap1b1, Ap1m1, Ap2s1, Ap3s2, Ap4e1, Ap4s1, Apc, Apcdd1, Aph1c, Aptx, Aqp3, Areg, Por, Arg2, Arhgap11a, Arhgap15, Arhgap28, Arhgap29, Arhgap33,
Arhgap35, Arhgap42, Arhgdib, Arhgdig, Arhgef10, Arhgef18, Arhgef3, Arhgef37, Arih1, Arl14ep, Arl6, Arl6ip4, Armc2, Armc6, Armcx1, Armcx4, Armh3, Arpin, Arsi, Arsj, Art5, Arx, Asb7, Bnc1, Asl,
Asns, Atf7ip, Atg10, Atg4b, Atg4c, Atoh8, Atosb, Atox1, Atp10a, Atp1a3, Atp1b1, Atp1b2, Atp2c1, Atp5mj, Atp6v1c2, Atp6v1h, Atp8b1, Atp8b3, Atp9a, Atxn7l2, AU041133, AV051173, AW209491, AW551984, B230119M05Rik,
B230208H11Rik, B3gnt3, B4galt7, Babam2, Bace2, Bag2, Baiap2l1, Barx2, Bbs12, Bbs5, Bbs7, BC003331, BC005561, BC005764, BC028528, BC030867, BC031181, BC051142, BC051628, BC052040, BC053749, BC061194, BC068157, Bcan, Bcl2l1,
Bcl2l12, Bco2, Bcor, Bet1, Bhlhe41, Bid, Bik, Bin2, Bkgd, Bltp3a, Bms1, Boc, Bok, Bola2, Bpgm, Brca2, Brd9, Brip1, Bscl2, Bsdc1, Bsn, Btc, Btd, Btn2a2, Bud13,
C030037D09Rik, C1d, C1ql3, C1qtnf4, C1ra, C1rl, C330013E15Rik, C87436, Ca12, Ca5b, Ca8, Cabcoco1, Cabyr, Cacnb2, Cage1, Calhm5, Capn10, Casp3, Casp4, Cass4, Cast, Castor1, Casz1, Cav2, Cbr3,
Cbx1, Cc2d1a, Ccdc112, Ccdc117, Ccdc13, Ccdc138, Ccdc191, Ccdc3, Ccdc30, Ccdc57, Ccdc61, Ccdc92, Ccdc97, Ccl12, Ccl3, Ccn1, Ccnb2, Ccp110, Cd28, Cd34, Cd46, Cd55, Cd84, Cda, Cdc37,
Cdc42bpa, Cdca5, Cdh22, Cdip1, Cdk5r2, Cdkn1c, Cdyl2, Celf5, Cenpk, Cenpm, Cenpo, Cenpt, Cep112, Cep41, Cep72, Cep97, Cerox1, Cers1, Cetn2, Cetn3, Cfap206, Cfap210, Cfap276, Cfap299, Cfap36,
Cfap43, Cfap45, Cfap69, Cfap74, Cfap77, Cfdp1, Chac1, Chchd3, Chchd4, Chd6, Chdh, Chn1, Chn2, Chrm2, Chrna7, Chrnb4, Chst10, Chst13, Churc1, Ciart, Cib2, Cidea, Cimip5, Cirbp, Clcn6,
Cldn34c1, Clec5a, Clgn, Clk4, Clmb, Clpb, Clstn2, Clstn3, Cltb, Cmtr2, Cnih2, Cnksr1, Cnn2, Cnnm1, Cnnm2, Cntfr, Cobll1, Col24a1, Col27a1, Col4a1, Col4a2, Colec12, Commd1, Commd10, Commd2,
Cope, Copg2, Cops2, Copz1, Coq5, Coq7, Coxfa4l3, Cp, Cped1, Cpne5, Cr1l, Crabp2, Crat, Creb3l2, Creb5, Crip3, Crlf2, Cryl1, Cs, Cse1l, Csf2ra, Cst7, Cstf2, Cstpp1, Ctbs,
Ctdsp2, Cth, Ctse, Cul2, Cwf19l1, Cwf19l2, Cyb561d1, Cyb5d2, Cybrd1, Cyp20a1, Cyp27a1, Cyp2j6, Cyp2s1, Cyp4f13, Cyp4f16, Cyp4f39, Cytip, D130017N08Rik, D17H6S53E, D330023K18Rik, D5Ertd605e, D630045J12Rik, Dag1, Dapk2, Dbn1,
Dbndd2, Dcaf1, Dcaf11, Dclk2, Dcp1b, Dcp2, Dcps, Ddb1, Ddit4, Ddx46, Ddx56, Cr2, Degs1, Dennd10, Dennd11, Dennd1c, Depdc7, Deptor, Dera, Derl3, Dffa, Dgat1, Dgkg, Dgkh, Dhdds,
Dhdh, Dhh, Dhodh, Dhrs11, Dhtkd1, Hrh2, Dhx30, Dhx38, Diaph3, Dipk1b, Dipk1c, Disp3, Dlat, Dll1, Dmac2, Dmbx1, Dmc1, Dmrt2, Dmwd, Dnaaf3, Dnaaf4, Dnaaf9, Dnah1, Dnah6, Dnah7a,
Dnai2, Dnai3, Dnaja2, Dnajb4, Dnajc12, Dnajc15, Dnajc2, Dnajc28, Dnajc6, Dnal1, Dnm1, Dock1, Dock11, Dock2, Dock6, Dok3, Dolpp1, Dph2, Dph6, Dpm1, Dpp10, Dpyd, Dpysl5, Drc2, Drd1,
Dscam, Dsel, Dtd2, Duoxa2, Dusp22, Dusp8, Dusp9, Dvl2, Dym, Dync1li1, Dync2li1, Dyrk3, E230016M11Rik, E330013P04Rik, E330020D12Rik, Eaf2, Ech1, Echdc3, Eci3, Eda, Edc3, Eed, Eef1akmt2, Eeig1, Efcab14,
Efhd1, Efr3a, Egfr, Ehd2, Eid2, Eif2b1, Eif2b2, Eif2s3x, Eif2s3y, Eif3c, Eif3k, Eif4e3, Elac2, Elapor2, Ell3, Elovl3, Elovl4, Elp6, Emc9, Emd, Emid1, Endod1, Eno2, Enox1, Enpp2,
Enpp5, Entrep3, Eny2, Eomes, Epha2, Epha3, Epha4, Ephx3, Ephx4, Epn2, Erap1, Ercc3, Ercc5, Erfe, Ergic2, Ern1, Esco1, Espl1, Espn, Esyt3, Etaa1, Etfb, Etv1, Exo1, Exoc2,
Exoc4, Exosc2, Exosc3, Exph5, Extl1, Eya4, F3, F420014N23Rik, F8a, F9, Faap24, Fadd, Fam110c, Fam131c, Fam167a, Fam168a, Fam171b, Fam174c, Fam228b, Fam241b, Fam3a, Fam3c, Fam81a, Fam89a, Fam98b,
Fam98c, Fancf, Farsb, Fbln7, Fbxl21, Fbxl3, Fbxo17, Fbxo48, Fbxw10, Fchsd1, Fcrl2, Fgd1, Fgf8, Fgfr4, Fhit, Fhl2, Fibcd1, Fign, Filip1, Fjx1, Fkbpl, Flad1, Flrt3, Flt1, Flt3,
Flt3l, Flywch2, Fmnl1, Fn1, Fn3k, Fndc3c1, Fndc4, Fntb, Foxd3, Foxl2, Foxo4, Foxp2, Foxred2, Fra10ac1, Frmd3, Frmd5, Frmd8, Frmpd1, Fsip1, FUT10, Fzd2, Fzd6, Fzd9, Gabbr2, Azin2,
Galc, Galnt11, Galnt18, Galnt5, Ganc, Garem1, Gata3un, Gbf1, Gbp5, Gbx2, Gca, Gcm2, Gdap1l1, Rgs16, Gdf1, Gdf7, Gdnf, Gem, Gemin8, Gfod1, Gfod2, Ggact, Ggcx, Ggnbp1, Ghdc,
Gins1, Gins3, Gipc2, Gipc3, Gja4, Gk5, Glb1l2, Glcci1, Glipr2, Glis1, Glrx2, Glt8d1, Gm10549, Gm10791, Gm11627, Gm11837, Gm12409, Gm12522, Gm14169, Gm15133, Gm16861, Gm16894, Gm20257, Gm20556, Gm266,
Gm4285, Gm5086, Gm5124, Gm5148, Gm6787, Gm6981, Gnai3, Gnaz, Gnb2, Gnb4, Gng11, Gng8, Gnptg, Golga1, Golim4, Gorab, Gpatch2, Gphr, Gpr108, Gpr153, Gpr155, Gpr156, Gpr34, Gpr68, Gpr83,
Gpr84, Gprasp3, Gprc5a, Gprc5b, Gprin1, Gpt2, Grap, Greb1l, Grhl1, Grin1, Grk3, Grtp1, Grwd1, Gsc, Gsdmd, Gsta4, Gstk1, Gstm5, Gsto2, Gstp1, Gstz1, Gtf2a1, Gtf2f1, Gtf2f2, Gtf3c6,
Gtpbp4, Gucy1a2, Gusb, Gxylt2, H1f1, H2-Ab1, H2-DMb1, H2-Q4, H2-T24, H2az2, H3c7, Hadh, Haghl, Haspin, Haus2, Haus3, Hcfc1r1, Hcn3, Hdac11, Hdhd3, Helq, Hes6, Hexim2, Hey1, Hfe,
Hfm1, Hhipl1, Hif1an, Hint2, Hint3, Hip1, Hmcn1, Hnrnph3, Hook1, Hoxa11os, Hoxa3, Hoxb4, Hoxd3, Hpf1, Hps3, Hrk, Hs1bp3, Hs3st1, Hs3st6, Hsbp1, Hsd17b10, Hsd3b7, Hsp90b1, Hspb1, Hspbap1,
Hspbp1, Hspg2, Htr7, Htra1, Hus1, Hykk, Iba57, Id1, Id4, Idh3a, Idh3g, Ifi27l2a, Ifi47, Ifit1bl2, Ifitm10, Ifitm7, Ift172, Ift22, Ift25, Ift56, Ift70a1, Ift70b, Igfbp7, Il12rb2, Il13ra1,
Il17rd, Il1r1, Il1rl2, Il20ra, Il27, Il4i1, Il4i1b, Il7, Il7r, Ilf2, Ing4, Ino80b, Ino80e, Inpp5b, Insyn1, Ints1, Ints9, Ipo7, Iqcb1, Iqgap3, Irak4, Irf2bp1, Irf4, Irgm1, Isg20,
Isl1, Isl2, Itfg1, Itfg2, Itga1, Itga7, Itga8, Itga9, Itgb4, Itm2a, Itpa, Itpk1, Jazf1, Jdp2, Jmjd1c, Kank1, Kank3, Kansl2, Kantr, Kash5, Kat5, Katnal2, Kbtbd12, Kbtbd6, Kbtbd7,
Kcnb1, Kcnd3, Kcng3, Kcnh1, Kcnh7, Kcnj11, Kcnj6, Kcnj8, Kcnk5, Kcnq1, Kcp, Kctd16, Kdelr3, Kdm5b, Kdm6a, Kdr, Kidins220, Kif11, Kif22, Kif24, Kif26b, Kif5c, Kif6, Kifc1, Kiss1r,
Klf13, Klf16, Klf8, Klhdc8a, Klhl32, Klhl36, Kmt5b, Kpna4, Krcc1, Ksr2, Kyat3, L3mbtl1, Lacc1, Lama3, Larp4b, Larp6, Lca5, Ldaf1, Ldhb, Leng8, Letm1, Letm2, Lgalsl, Lgi1, Lhfpl4,
Lhx1, Lhx1os, Lhx2, Lhx6, Liat1, Lin7b, Lingo3, Tbx1, Llgl2, Lmtk2, Lmtk3, LOC666331, Lpar3, Lpxn, Lratd1, Lrfn1, Lrfn3, Lrif1, Lrig1, Lrig3, Lrp3, Lrpap1, Lrrc14, Lrrc23, Lrrc27,
Lrrc34, Lrrc51, Lrrc57, Lrrc63, Lrrc75b, Lrrn3, Lsm11, Lsm7, Lss, Lst1, LTO1, Lurap1, Ly75, Ly9, Lynx1, Lyrm2, Lysmd3, Lzts3, Macrod2, Mad2l1, Magee1, Magee2, Magoh, Magohb, Mak16,
Man2c1, Manea, Maneal, Map2, Map2k3os, Map3k2, Map3k4, Map4k2, Map6d1, Mapk1ip1l, Mapkbp1, Marchf9, Mark1, Marveld2, Mast1, Matcap1, Matcap2, Mbnl3, Mc5r, Mcc, Mcm3, Mcmbp, Mcrs1, Mctp1, Me3,
Mecr, Med11, Med16, Med17, Med27, Med4, Megf10, Megf8, Megf9, Meis1, Hgf, Met, Mettl15, Mettl18, Mettl4, Mfn2, Mfsd2b, Mfsd6, Mgst1, Mgst3, Mia2, Miga1, Minpp1, Mir100hg, Mir129-2, Mir207,
Mir223, Mir3091, Mir3092, Mir5100, Mir5122, Mir5135, Mir707, Mir762, Mir9-1, Mir9-2, Mir99ahg, Mirlet7i, Mis18bp1, Mix23, Mixl1, Mks1, Mkx, Mlh3, Mlkl, Mlph, Mlxipl, Mmab, Mmp15, Mmp19, Mmp28,
Mns1, Mob2, Mob3a, Mok, Mon1b, Mospd3, Mphosph10, Mpp3, Mppe1, Mpped2, Mr1, Mras, Mrc2, Mre11a, Mrpl10, Mrpl16, Mrpl2, Mrpl27, Mrpl33, Mrpl42, Mrpl48, Mrpl52, Mrpl54, Mrpl58, Mrps6,
Mrrf, Mrtfb, Msh2, Msl3l2, Msmo1, Msrb3, Msx2, Mt3, Mtcl1, Mterf2, Mterf4, Mtif3, Mtln, Mtmr12, Mtmr7, Mtmr9, Mtnap1, Mtrf1, Mturn, Mtus2, Mtx3, Mx2, Mxra7, Myadml2, Mycbpap,
Myl12b, Myl6b, Myrf, Myzap, Naf1, Naga, Nags, Naip5, Nanos1, Nans, Nap1l3, Napg, Napsa, Nat8f4, Nav1, Nbea, Ncapd2, Ncapg, Ncaph, Nck1, Nckap1, Ncs1, Ndfip1, Ndrg4, Ndufa1,
Ndufa10, Ndufaf1, Ndufb10, Ndufb6, Ndufv2, Nedd8, Nek1, Nek5, Nek8, Nemp2, Nenf, Nes, Neurl1a, Nfatc2, Nhej1, Nhlrc1, Nicn1, Nin, Nipal2, Nipal4, Nipsnap1, Nkapl, Nkd1, Nkd2, Nkiras2,
Nkx6-1, Nkx6-2, Nlrp1a, Nlrp1b, Nlrp1c-ps, Nmb, Nmbr, Nme4, Nme5, Nme6, Nmral1, Nmt1, Nmt2, Noazfp, Noct, Nod1, Nol10, Nol3, Nol7, Nop10, Nop58, Nostrin, Npdc1, Npl, Nppc,
Npy, Nr1h3, Nr4a1, Nrarp, Nrde2, Nsfl1c, Nsun3, Nt5c, Nt5dc1, Ntf5, Nthl1, Ntn1, Ntn4, Ntng1, Nudcd1, Nudcd3, Nudt13, Nudt14, Nudt5, Nup62, Nup93, Nupr1, Nusap1, Nxpe3, Nxph4,
Nynrin, Oacyl, Oaf, Oas3, Oat, Obi1, Ocel1, Odf2l, Ogdhl, Ogfod2, Ogfod3, Olfm1, Olig2, Onecut3, Optn, Id3, Orc1, Osbpl7, Osgin1, Osr2, Oxa1l, Oxsm, Oxtr, P2rx2, P2ry1,
P2ry12, P2ry14, P3h2, P4htm, Pabpc4, Pabpc4l, Pacrgl, Padi2, Paf1, Paip1, Paip2, Pak6, Paqr8, Pard6b, Parm1, Parp1, Parp10, Parp11, Parp2, Parp9, Patj, Pawr, Pbx4, Pcdh19, Pcdhac1,
Pcdhga1, Pcdhga5, Pcdhga9, Pcdhgb6, Pcdhgb7, Pcdhgc4, Pced1a, Pcgf1, Pcgf6, Pcmtd2, Pde4dip, Pde6d, Pdik1l, Pdk4, Pdlim7, Pdrg1, Pdzd11, Pdzd4, Pear1, Peg12, Peli2, Pex11a, Pex6, Pfas, Pfkp,
Pgghg, Phactr2, Pheta1, Phf1, Phf13, Phf7, Phldb2, Phldb3, Phpt1, Pick1, Pigh, Pigo, Pih1d1, Pik3ap1, Pik3r4, Pim1, Pitpnm3, Pkd1l3, Pkd2l2, Pkhd1l1, Pkia, Pkp2, Pla2g2e, Plaur, Plbd1,
Plcd3, Plcg1, Plcl1, Pld6, Plek2, Plekha1, Plekhf1, Plekhh1, Plekhh3, Plin3, Plin5, Pllp, Plpp7, Plscr3, Pnma8b, Pofut4, Poglut2, Poldip2, Pole4, Polq, Rpa2, Polr2e, Polr2f, Polr2h, Polr3b,
Polr3gl, Pon2, Pop5, Pop7, Pou2f2, Ppara, Ppcs, Ppdpf, Ppfia4, Ppic, Ppie, Ppme1, Ppp1r12a, Ppp1r16a, Ppp1r1b, Ppp2r1a, Ppp6r1, Ppt2, Praf2, Prdm15, Prdm16, Prim1, Prkar1a, Prkcsh, Prkra,
Prokr1, Proser2, Prpf18, Prpf3, Prr13, Prr7, Prrt4, Prrx2, Prtg, Prxl2a, Prxl2b, Psma5, Psma7, Psmc5, Psmd10, Psmd12, Psmd4, Psmd6, Psme1, Psmg1, Psmg3, Pstpip1, Ptcd2, Ptchd1, Ptdss2,
Tep1, Ptgs2os, Ptpn13, Ptpn21, Lars1, Pts, Pttg1ip, Pxmp2, Pxmp4, Pycr1, Pygb, Pyroxd1, Qrfpr, Qrfprl, R3hcc1l, Rab10os, Rab11fip3, Rab11fip4, Rab13, Rab18, Rab19, Rab20, Rab27a, Rab29, Rab2a,
Rab36, Rab3b, Rab3ip, Rab4b, Rab9b, Rabggta, Rabggtb, Rabl6, Rack1, Rad51ap2, Rad9a, Raet1a, Ralyl, Ranbp6, Rap1gap, Rap2c, Rarres1, Rasl10a, Rasl11b, Rasl12, Rassf1, Rbak, Rbbp6, Rbm11, Rbm12b1,
Rbm12b2, Rbm22, Rbm3os, Rbm48, Rbsn, Rccd1, Rdh12, Reck, Reno1, Rexo4, Rfc3, Rfx2, Rgs7, Rgs9, Rhpn1, Ribc2, Rictor, Rilpl2, Ring1, Rint1, Riok1, Riok3, Ripply2, Rmdn2, Rnd1,
Rnf111, Rnf113a1, Rnf122, Rnf141, Rnf144a, Rnf227, Rnf39, Rnls, Romo1, Rorb, Rpl14, Rpn2, Rprm, Rps6ka1, Rps6ka5, Rps6kb2, Rps6kc1, Rpusd3, Rrad, Rrp36, Rsad2, Rsl1, Rsph1, Rsph9, Rspo2,
Rsu1, Rtl6, Rtl8c, Rufy1, Runx1t1, Runx2, Rwdd2b, Rwdd3, Ryr1, S100a8, Saal1, Sack1d, Samd12, Samd14, Scamp5, Scand1, Scara3, Scarf2, Scfd1, Scin, Scml2, Scml4, Scn1b, Scn3b, Scnn1g,
Sco2, Scrn1, Scrn2, Scube2, Scyl2, Sdhaf4, Sec11a, Sec14l2, Sec22c, Sec24d, Sec61g, Selenbp1, Selenoo, Sema4b, Sema4f, Sema6d, Sepsecs, Septin6, Septin9, Serpine1, Sertad3, Setd2, Setmar, Wbp4, Sfrp1,
Sfrp4, Sfswap, Sgk1, Sgms1os1, Spp1, Sh3bgrl2, Sh3bp1, Sh3bp4, Sh3pxd2a, Shank3, Shc4, Shcbp1, Shcbp1l, Shisa2, Shisa5, Shisal2b, Shoc2, Siglece, Sin3a, Sirt6, Ska3, Slbp, Slc10a4, Slc12a6, Slc14a1,
Slc16a12, Slc16a2, Rfc1, Slc19a3, Slc1a1, Slc25a14, Slc25a17, Slc25a27, Slc25a38, Slc25a45, Slc25a53, Slc27a2, Slc29a1, Slc2a12, Slc2a8, Slc33a2, Slc35b1, Slc35b2, Slc35e3, Slc35f2, Sat2, Slc41a1, Slc41a2, Slc43a3, Slc49a3,
Slc4a4, Slc52a2, Slc60a2-ps2, Slc67a1, Slc67a2, Slc6a3, Slc7a11, Slc7a4, Slc7a8, Slc9a1, Slc9b2, Slco3a1, Slf1, Slfn9, Smarcad1, Smim10l2a, Smim11, Smim13, Smim43, Smim7, Smkr1-ps, Smtnl2, Smug1, Smyd3, Snai1,
Snai2, Snai3, Snap47, Snapin, Sned1, Snhg11, Snhg12, Snora24, Snord104, Snord15a, Snrnp200, Snrnp27, Snrnp35, Snrnp70, Snrpd2, Snta1, Sntb2, Snx15, Snx17, Snx19, Snx22, Acat2, Sobp, Sorcs1, Sorcs2,
Sowaha, Sox7, Sox9, Spag1, Spag6, Spata13, Spata17, Spata24, Spata2l, Spata6l, Spata7, Spats1, Spc24, Spdya, Specc1, Spef1, Spef2, Sprtn, Sptlc1, Srcin1, Srebf1, Srek1ip1, Srgap1, Srgap3, Srgn,
Sros1, Ssbp2, Ssh2, Ssh3, Ssr2, St3gal3, St3gal6, St6galnac3, St6galnac4, St7, St8sia6, Stac, Stap1, Stard4, Stard5, Stk26, Stk33, Stk39, Stk4, Stoml2, Stox1, Stpg2, Strip2, Strn, Stx11,
Stx1a, Stx8, Sugp2, Sult1a1, Surf1, Surf2, Surf6, Susd1, Sv2a, Syde2, Syn1, Syn2, Syndig1l, Synj1, Synpo2, Sypl2, Syt10, Syt12, Syt14, Syt16, Syt2, Syt7, T2, Tac1, Taf1b,
Taf5, Taf8, Tagap1, Tal2, Tank, Tap1, Tasl2, Tbc1d13, Tbce, Tbl3, Tbx20, Tc2n, Tceal1, Tcim, Tcp1, Tcta, Tctn3, Tdrd5, Tdrkh, Tead4, Tent4b, Tent5b, Tert, Tex9, Tfb1m,
Tfcp2l1, Tfpt, Tgfbi, Tgif2, Tgm1, Tgoln2, Themis2, Thoc6, Thtpa, Tiam2, Ticam1, Tigd3, Timm17b, Timm29, Tjp2, Tlcd4, Tle2, Tlr12, Tlr4, Tmbim4, Tmc7, Tmcc2, Tmed1, Tmed4, Tmem117,
Tmem120a, Tmem121, Tmem127, Tmem128, Tmem129, Tmem131, Tmem132a, Tmem145, Tmem14a, Tmem151a, Tmem185b, Tmem196, Tmem209, Tmem220, Tmem221, Tmem229a, Tmem260, Tmem44, Tmem45b, Tmem50a, Tmem52, Tmem53, Tmem54, Tmem62, Tmem71,
Tmem74, Tmub1, Tmx1, Tnfaip6, Tnfrsf12a, Tnfrsf13c, Tnfrsf14, Tnfrsf22, Tnfrsf23, Tnfsf4, Tnfsf9, Tnip1, Tnrc6a, Tnrc6c, Tomm34, Tomm6, Tomt, Tonsl, Top1mt, Tor1b, Tpd52l1, Tpd52l2, Tpr, Trappc3, Trdmt1,
Trf, Trib3, Trim23, Trim28, Trim56, Trim6, Trim9, Triqk, Trmo, Trmt44, Trpc1, Trub2, Tsc22d1, Tsn, Tspan15, Tspyl5, Ttc19, Ttc21b, Ttc34, Ttc39b, Ttll4, Ttll7, Ttll9, Tuba1a, Tuba8,
Tubb3, Tube1, Tubgcp6, Txndc12, Tyw3, Tzmp1, Uaca, Ube2e3, Ube2l6, Ube3d, Ubiad1, Ubqln2, Uckl1, Ufsp2, Uggt2, Umps, Unc13b, Unkl, Uqcc1, Uqcc2, Usp10, Usp27x, Usp28, Usp39, Usp53,
Ust, Utf1, Utp15, Uxt, Vac14, Vangl2, Vasp, Vat1l, Vcf2, Vezt, Vkorc1, Vma22, Vps36, Vps37c, Vps54, Vrk3, Vwa1, Wac, Wdr17, Wdr31, Wdr45, Wdr46, Wdr54, Wdr74, Wdtc1,
Whamm, Wipi1, Wnk2, Wnt9a, Wwtr1, Xkr6, Xpa, Xpo1, Xrn2, Ydjc, Yju2, Yju2b, Ypel3, Ythdc1, Ythdc2, Zbtb14, Zbtb16, Zbtb17, Zbtb21, Zbtb3, Zc3h12c, Zc3hav1l, Zcchc10, Zcchc24, Zdhhc21,
Zfp1008, Zfp105, Zfp108, Zfp109, Zfp11, Zfp110, Zfp113, Zfp114, Zfp13, Zfp133-ps, Zfp169, Zfp184, Zfp229, Zfp235, Zfp239, Zfp248, Zfp251, Zfp27, Zfp286, Zfp322a, Zfp334, Zfp354a, Zfp383, Zfp389, Zfp40,
Zfp410, Zfp414, Zfp418, Zfp426, Zfp429, Zfp446, Zfp454, Zfp456, Zfp458, Zfp459, Zfp473, Zfp518a, Zfp523, Zfp553, Zfp563, Zfp60, Zfp612, Zfp619, Zfp641, Zfp661, Zfp689, Zfp712, Zfp729a, Zfp748, Zfp760,
Zfp763, Zfp764l1, Zfp768, Zfp770, Zfp773, Zfp780b, Zfp786, Zfp799, Zfp808, Zfp82, Zfp820, Zfp85, Zfp850, Zfp866, Zfp873, Zfp879, Zfp882, Zfp92, Zfp93, Zfp933, Zfp935, Zfp938, Zfp940, Zfp945, Zfp948,
Zfp963, Zfp976, Zfp983, Zfp994, Zfr, Zfr2, Zfyve1, Zfyve28, Zic3, Zkscan16, Zkscan5, Zkscan6, Zmat2, Zmynd15, Znhit3, Zpbp, Zranb2, Zscan26, Zswim2, Zswim5, Zswim9, Zyg11a

Gene set: H3K4me3 bone marrow macrophage mm9
